Gene list: OB glomerular layer
Species: Mus musculus
Database: Enrichr library Allen Brain Atlas
Set type: genes expressed above or below the brain average in a brain structure
Resource: http://www.brain-map.org/

Up-regulated or higher (301):
Pkn2, Nav1, Gngt1, Tulp3, Apold1, Nmb, Txnrd3, Gucy2f, Ifitm3, Pde5a, Wnt3, Otop2, Lgr5, Nudt16, Guf1, Lancl3, Rgr, Ctbp2, Padi4, Hey2, Kcnd3, Inhba, Raver2, Cdhr1, Slc2a4,
Tspan15, Ripor3, Mrgprg, Col22a1, Dmbx1, Igf1, Ppm1j, Hadh, Sox4, Lhfpl2, Kctd21, C2ORF82, Uba7, Npr1, Nt5e, Ntn4, Rasa2, Gng4, Stxbp3, Tmem229a, Tbx2, Itm2a, Ablim3, Cldn5, Apoa1,
Lcat, Zfp82, Col9a2, C16ORF95, CYP2J2, Cd300a, Rgsl1, Ttc28, Il17d, Dcx, Frzb, C15ORF27, Lypd4, Mtor, Sall3, Dock7, Rasa4, C12ORF73, Tnfaip8, Lrrc55, Alk, OR4C45, Fam184a, Cd93, Wdhd1,
Fbln2, Cdh4, Cln6, Or4q3, Cpa6, Il1rn, Dpp4, C3ar1, Akap13, Mcoln3, Fcgr2b, Plin2, Xrcc3, Med9, Gstcd, Cxcr4, Robo4, Pnrc2, Pwp1, Gdpd4, Slc22a13, Pcbp3, Sack1b, Sp8, Fstl5,
Th, Abca1, Syk, C11ORF65, Ormdl1, Lhfpl3, Ctdsp1, Ccl11, Art1, Nfkbil1, Aldob, Cimap1c, Slc67a2, Wnt7a, Ano4, Or13a1, Tnip3, Dntt, Kitl, Bace2, Omp, Dkk4, Egf, Odam, Hspb3,
Adcy8, Mmp25, Sema6c, Pcdha6, Gcnt1, C11ORF84, Tle2, Col24a1, Tbx6, Tspan32, Tnfrsf13c, Deptor, Abcb10, Kcnb2, Plxna3, C21ORF91, Cxcr1, Adgrf4, Prkg2, Tspan4, Ggps1, Iqck, Ppp3cc, Zfp786, Opn1mw,
Hmgxb4, Scyl2, Ankrd34c, Phf7, Mitf, Capn6, Itga6, Dusp2, Bicc1, C14ORF180, Jarid2, Vsig2, Hgd, Vtn, Lix1, Lrch2, Acvr2b, Ankdd1b, Arvcf, Rnf183, Ppfibp1, Myorg, Slc16a8, Hormad1, Zfp516,
Cldn7, Il1b, Casp2, Med8, Fcer1g, Prss57, Spmap2l, Vsig8, Fabp7, Il13ra2, Nuf2, Klk12, Btg4, Best2, SLCO1B3, Or10w1, Igsf6, Lrp4, Itgam, Pknox1, Dlx6, Zfp865, Fbxo30, Ccin, Ugt2a1,
Slc30a10, Cd38, CYP21A2, Ccl24, Nrarp, Zdhhc18, Cacng5, Gjd2, Reg3g, Tmem40, Dennd2b, Pcdhb5, Lgr6, Sdr42e1, Kpna7, Sebox, Dock10, Abcd3, Scgn, Lrrc1, Tnfrsf19, Or9q1, Tgfbr1, Lama3, Slc25a29,
Pbx3, Fgf8, Prdm14, Phf6, Fam20c, Filip1l, Tmem176b, Csn2, Pitpnm3, Scn10a, Capn13, Ccn2, Cdt1, Or1q1, Fam135a, Eomes, Trp53inp1, Gpsm1, Thbs2, Pax6, Alx3, Syt10, Heyl, Ptx4, Zkscan5,
Fbxl7, Trem2, Cdcp1, Vamp7, Furin, Rab20, Cdkn1b, Slc18a1, Cdc14a, Mmd2, Ly86, Got1l1, ZNF14, Gpr139, Asb9, Dlx2, Chml, Grxcr2, Cd79b, Cdhr5, Kank3, Sall1, Npffr2, Galm, Adamts19,
Sema3c, Ccr3, Derl3, Rhobtb3, Apol6, Trdn, Gnai3, Tmem168, Nrtn, Prss27, Mpeg1, Osr2, Med11, Tab1, Ankrd60, Hrh2, Fgr, Cask, Islr, Bard1, Sec61b, ZNF729, Prim1, Syap1, Bpifb4,
Map3k1

Down-regulated or lower (300):
Rpl6, Dip2a, Hsph1, Nme2, Maea, Wnt9a, Kazn, Ola1, Ipo4, Rps24, Ttc3, Sema4f, Tm2d3, Haghl, Flnb, P4hb, Fastk, Htr1b, Rnf208, Mrfap1, Srp54a, Magee1, Prepl, Atmin, Rpl10,
Cdh7, Mycbp2, Tafa5, Slc7a4, Isca1, Atp5if1, Slc72a1, Ndufv2, Tor1aip2, Ptprcap, Rasgrf1, Ube4b, Nckap1, Tmeff1, Got1, Stim1, RPS4Y1, Armcx1, Rps27a, Slain1, Stip1, Myh11, Ndufa12, Naca, Pglyrp1,
Hspa4l, Cyfip2, Ap3m1, Psmb1, Timm8b, Gsk3b, Zdbf2, Ids, Ablim2, Gpr37, Rragb, Vdac3, Ttyh2, Ddx39a, Nsg1, Agpat4, Atg4b, Gnpat, Sdf4, Skp1, Tspan7, Copg2, Mapk8ip2, Cox7a2l, Ephb6,
Kifc2, Gabarap, Armc9, Bcap31, Csrp1, Hmx3, Adam23, Stmn4, Prkca, Slc30a9, Tspan6, Pafah1b1, Atp8a2, Omg, Gmfb, Endod1, Mapk9, Mast1, Tpt1, Oprl1, FAM127C, Syngr3, Spryd3, Ephb2, Suclg1,
Tbl3, Pcsk1n, Stoml2, Klhl11, Idh3b, Pttg1, Epha8, Aff3, Ubfd1, Tuba1b, Hspd1, Sgk1, Rab9b, Fndc4, Hpca, Ddx39b, Ik, Sez6l2, Stmn3, Acta1, Tcea2, Grina, Nop56, Mib2, Tagln3,
Rps8, Ywhab, Bend6, Itfg1, Mcrip2, Clstn3, Nefl, Snx3, Ccdc136, Trim32, Adam15, Eppk1, Hspe1, Ogfod1, Psmb7, Nit2, Idh3g, Cer1, Rnf112, Apbb1, Rab24, Rpl27a, Atp6v1d, Lonp2, Grin3a,
Prrc2a, Nae1, Guk1, Klf7, Reep5, Npdc1, Megf8, Ndufa6, Ssh3, Snurf, Rab6b, Tspan2, Abhd14b, ZNF358, Edf1, C3ORF14, Tubb2a, Tprg1l, Sucla2, Actr2, Dbnl, Ncaph2, KIAA1549L, Smchd1, Eml2,
Trpc4ap, Pgm2l1, H2az1, Dctn2, Rnf130, Ssbp3, Ecel1, Flot2, Klhdc10, Rp9, Mapk8ip1, Rabepk, Rbms3, Pdcd6ip, Chid1, Rpl19, Adgrl3, Rps26, Spock1, Olfm2, Gas1, Ece2, Eef2, Trappc6b, Pmvk,
Dvl1, Rph3a, Fam135b, Bin1, KIAA0930, Rps7, Ssr1, ZNF483, Zdhhc20, Unc5a, Abca2, Acsl1, Sst, Sgtb, Akap6, Nap1l2, Rps14, Gars1, Slc35h1, Ran, Atp6v0e2, Adprh, G3bp2, Pex5l, Rps25,
Nol12, Cntnap1, Uhmk1, Dop1b, Specc1, Etfa, Picalm, Eif4g3, Akap11, Atp2a2, LOC100129361, Ranbp1, Praf2, Tnfrsf21, Smarca2, Anln, Sart3, Rps20, Nudt11, Arrdc3, Lmtk3, Rps6, E2f6, Cryab, Ubr4,
Usp14, Actr3, Slc25a11, Esd, Creg2, Herc2, Rpl26, Rps23, Pnkd, Glt8d1, Apbb1ip, Resp18, Ndufs8, Sult4a1, Chrna4, Ptpn5, Uchl1, Six3, Cnr1, Hspb7, Kndc1, Snap47, Reps1, Abca3, Vti1b,
Rps16, Kif5c, Map4k2, Htr2c, Sumo1, Frmd5, Agrn, Nmnat2, Tro, Kidins220, Ndufb8, Cd99l2, Hspbp1, Hgsnat, Dusp26, Rps11, Ltn1, Fam98c, Mrps15, Trim3, Gabbr2, Aurka, Chga, Rpl13a, Vps41
